Organism: Saccharomyces cerevisiae S288C
Source: Saccharomyces Genome Database phenotype annotations

Genes whose perturbation gives this phenotype (1):
- NPR1 (serine/threonine protein kinase NPR1): null, classical genetics, minimal medium with glutamate (0.1%) as nitrogen source PMID:26172854; reduction of function, classical genetics, minimal medium with glutamate (0.1%) as nitrogen source PMID:26172854

Phenotype: resistance to chemicals: increased (methylammonium)
Parent terms: is a resistance to chemicals: increased
